Organism: Danio rerio
Source: Alliance of Genome Resources disease annotations
Evidence codes: IEA electronic annotation

Associated genes (2):
- ak9 (adenylate kinase 9): implicated via orthology, IEA based on Ak9 (Mmu)
- cfap43 (cilia and flagella associated protein 43): implicated via orthology, IEA based on Cfap43 (Mmu)

Disease: normal pressure hydrocephalus
A communicating hydrocephalus characterized by normal cerebrospinal fluid pressure, gait instability, cognitive decline, and impaired bladder control. Onset is usually in late adulthood.
Identifier: DOID:1572
Synonyms: Hakim's syndrome; Hakim syndrome; low pressure hydrocephalus; NPH; NPH (normal pressure hydrocephalus)
Parent terms: is a hydrocephalus; is a communicating hydrocephalus
Child terms with annotated genes: normal pressure hydrocephalus 1 (1)
